Organism: Homo sapiens
Source: ChEA3 tissue library, liver
Content: genes co-expressed with the factor in samples of this tissue

Co-expressed genes (300):
HOXA10 SNAPC1 MMRN1 LAMA4 HOXA6 HOXD8 ADAMTS18 APLN AKAP12 HOXA11 HOXA7 LBX1 RAX VWF MMRN2 ACVRL1 CRIM1 PLOD2 HSPD1P16 R3HDM2P1 HOXD3 SERPINE1 TXNDC5 BHLHE23 CCDC140
TIE1 DCHS1 PCDH10 SPOCK1 EPB41L3 SLC32A1 UNCX OLIG2 KIAA1549L TRPC4 ECSCR CAV1 CRYBG3 GLCE PNMA2 PECAM1 PTX3 CDH5 FLT1 MYCT1 EGFL7 TINAGL1 FGD5 LOX SNRK
PROCR GALNT1 CH17-296N19.1 CEP170 HOXA5 RP11-298A10.2 DNAH8 CYP26C1 RPS20P31 HOXD11 PAX3 EFEMP1 RP11-460B17.1 RIC1 MCAM SASH1 SPACDR EDN1 EHD4 ADGRG6 SLFN11 BMP6 BMAL2 HOXB4 SMURF2
MYO5A POFUT4 FEZF1 RGS5 CDYL2 CALCRL PFKP EPAS1 DNAH11 VWFP1 ELAPOR2 CNTNAP3 TNFRSF10D TUBB6 ITGA5 BMX NEUROG2 STX6 KLHL4 BCR ZNF355P WSCD1 MICB CAVIN1 BLID
PLXNA2 CD59 TMF1 HTR1B OR2BH1P RP11-331F4.4 AKT3 HOXB7 PPM1F KCNAB1 THBS1 VEGFC SAP30 GALNT15 NKX6-1 SLC9C2 RAB8B TMEM158 KSR2 MYOF LSM11 ABCA3 EPHA8 FAR2 SWAP70
RP11-460N11.2 SHE ABL2 HHIP EMCN COL13A1 ADGRL4 SLC6A6 CCNY TEK EEF1A1 RP11-382A20.3 LUZP1 MECOM IGKV1OR-2 SLC7A11 MTHFD1L ARSJ CNTNAP3B FRMPD4 RELL1 AC098826.5 AFAP1 RPSAP52 ESM1
GATA2 CD93 PREX2 MGARP SHROOM4 HSPG2 FOXC1 CSNK1A1 RP11-57K17.1 WDFY1 NUDCD1 GPR176 ECE1 ARHGAP31 ADSS2 OR7E13P IRX4 ARHGAP24 SRGN KBTBD11-OT1 ZDHHC13 FLNB LRRC8C ULBP2 RBM17P3
YEATS2 ULBP1 HOXD10 UHRF2 POGLUT3 ATL3 H2BP1 CD9 H2BP2 LATS2 FAM43A SH3BP5 RAI14 NYAP1 CLEC14A INSM1 MYH9 EFL1 CEP55 NALCN PLA2R1 CCDC190 NLGN1 RECQL TPM4
DHH SNX25 CLIC4 CDCP1 TMEM231 NRIP3 RP11-322E11.6 IGKV1OR-3 RP11-1H8.4 AC092664.1 FOXD3 PLXNA4 TMED7-TICAM2 ERG RPEP1 PTPN14 CSNK1G1 SOX7 LOXL2 ARHGEF28 MAP2K1 HOXA4 CTTNBP2NL NAV1 SAMD8
TMOD3 AP005901.1 ALKBH5 TRIO LRCH2 HSPA12B PTPRB CRISPLD1 TRIOBP STEAP1B RCN3 GNB4 TNPO1 CDC50A SRPX2 DNMBP ODAD2 TTBK2 RP11-295P22.2 ARHGEF10 LRP8 SLC4A7 GPR161 P3H3 RP11-101E3.5
SLFN12 PITRM1 ERAP2 CBR3 EBF2 TCAF2P1 SEMA3F TCTN2 DDHD2 PLA2G3 ADAMTSL1 TMEM44 CTNNAL1 ZFP90 BCAR1 EOGT MARCHF3 GRIK5 PAM OR7E2P CUL4B ZEB1 RP11-301G23.1 METRNL UBA6
CDCA4P1 RCN1P2 DDN L3MBTL3 ARAP3 PPP1R2 FBXL13 FBLIM1 SERPINB2 PLEKHG5 GALNT8 SPOCD1 BTBD10 ERCC6L2 ESYT2 ZNF845 TLR4 ADM DESI2 NIN CLDN11 CSNK2A1 NXN PLAT FAM216A

Transcription factor: HOXA9 (homeobox A9)
